Gene set: EPHB2
Organism: Homo sapiens
Source: Harmonizome dataset KEA Substrates of Kinases
Set type: kinase
Association: substrate-kinase associations from low-throughput or high-throughput phosphoproteomics data
Measurement: association by data aggregation
EPH receptor B2. This gene encodes a member of the Eph receptor family of receptor tyrosine kinase transmembrane glycoproteins. These receptors are composed of an N-terminal glycosylated ligand-binding domain, a transmembrane region and an intracellular kinase domain. They bind ligands called ephrins and are involved in diverse cellular processes including motility, division, and differentiation. A distinguishing characteristic of Eph-ephrin signaling is that both receptors and ligands are competent to transduce a signaling cascade, resulting in bidirectional signaling. This protein belongs to a subgroup of the Eph receptors called EphB. Proteins of this subgroup are distinguished from other members of the family by sequence homology and preferential binding affinity for membrane-bound ephrin-B ligands. Allelic variants are associated with prostate and brain cancer susceptibility. Alternative splicing results in multiple transcript variants. [provided by RefSeq, May 2015] (NCBI Entrez Gene Database, 2048)
Link: http://www.ncbi.nlm.nih.gov/gene/2048

Genes (11):
- ABL1 (ABL proto-oncogene 1, non-receptor tyrosine kinase)
- ABL2 (ABL proto-oncogene 2, non-receptor tyrosine kinase)
- EFNB1 (ephrin B1)
- EFNB2 (ephrin B2)
- EPHB2 (EPH receptor B2)
- KALRN (kalirin RhoGEF kinase)
- MMP2 (matrix metallopeptidase 2)
- MMP9 (matrix metallopeptidase 9)
- NUP153 (nucleoporin 153)
- RRAS (RAS related)
- VEGFA (vascular endothelial growth factor A)
